# abnormal neural tube morphology

Organism: Mus musculus
Source: Mouse Genome Informatics, Mammalian Phenotype annotations of single-gene genotypes
Further genes annotated only to more specific terms: 364

any structural anomaly of the hollow epithelial tube found on the dorsal side of the vertebrate embryo that develops into the central nervous system (i.e. brain and spinal cord)

Genes whose perturbation gives this phenotype (242):
- 2700049A03Rik: 2700049A03Rik<tm1.2Arte>/2700049A03Rik<tm1.2Arte> PMID:21750036
- Adam10: Adam10<tm1Psa>/Adam10<tm1Psa> PMID:12354787
- Adgra2: Adgra2<tm1Cjku>/Adgra2<tm1Cjku> PMID:21071672
- Afdn: Afdn<tm1Ytk>/Afdn<tm1Ytk> PMID:10477764; Afdn<em1(IMPC)Mbp>/Afdn<+>
- Aldh1a2: Aldh1a2<tm1Ipc>/Aldh1a2<tm1Ipc> PMID:10192400
- Alg10: Alg10b<tm1.1(KOMP)Vlcg>/Alg10b<tm1.1(KOMP)Vlcg>
- Amt: Amt<Gt(OST181110)Lex>/Amt<Gt(OST181110)Lex> PMID:22171071
- Ankmy2: Ankmy2<em1(IMPC)Bay>/Ankmy2<em1(IMPC)Bay>
- Ankrd17: Ankrd17<tm1.1Yty>/Ankrd17<tm1.1Yty> PMID:19619540
- Apaf1: Apaf1<fog>/Apaf1<tm1Her> PMID:11504943
- Apc: Apc<tm3Mmt>/Apc<tm3Mmt> PMID:12645927
- Arnt: Arnt<tm1Oha>/Arnt<tm1Oha> PMID:9398442
- Asf1a: Asf1a<tm1b(KOMP)Wtsi>/Asf1a<tm1b(KOMP)Wtsi>
- Atp1b1: Atp1b1<em1(IMPC)Mbp>/Atp1b1<em1(IMPC)Mbp>
- Atp1b3: Atp1b3<em1(IMPC)Bay>/Atp1b3<em1(IMPC)Bay>
- Axd: Axd/Axd<+> PMID:2218945; Axd/Axd<+> PMID:8421227; Axd/Axd<+> PMID:1615430
- Bbs4: Bbs4<Gt1Nk>/Bbs4<Gt1Nk> PMID:16794820
- Bmp2: Bmp2<tm1.1Jfm>/Bmp2<tm1.1Jfm> PMID:15986484
- Bmpr1a: Bmpr1a<tm1Bhr>/Bmpr1a<+> PMID:20730911
- Brap: Brap<em1(IMPC)Mbp>/Brap<em1(IMPC)Mbp>
- Brd2: H2-Oa/Brd2<Tg(otx2-lacZ)F5pImat>/H2-Oa/Brd2<Tg(otx2-lacZ)F5pImat> PMID:22885183
- Cc2d2a: Cc2d2a<tm1Asw>/Cc2d2a<tm1Asw> PMID:24947469
- Ccdc160: Ccdc160<Gt(179B2)Cmhd>/Y
- Ccp110: Ccp110<tm1.2Asw>/Ccp110<tm1.2Asw> PMID:26965371
- Cdk20: Cdk20<tm1.1Jegg>/Cdk20<tm1.1Jegg> PMID:28817564
- Cecr2: Cecr2<Gt(pGT1)1Hemc>/Cecr2<Gt(pGT1)1Hemc> PMID:22045912
- Cenpa: Cenpa<tm2Khac>/Cenpa<tm2Khac> PMID:12906131
- Cfl1 (cofilin 1, non-muscle): Cfl1<tm1.2Wit>/Cfl1<tm1.2Wit> PMID:15649475
- Chmp5: Chmp5<tm1Gho>/Chmp5<tm1Gho> PMID:16567502
- Chordc1: Chordc1<em1(IMPC)Mbp>/Chordc1<+>
- Cited2: Cited2<tm1.2Dunw>/Cited2<tm1.2Dunw> PMID:17133411
- Col2a1: Col2a1<tm1.1Ksec>/Col2a1<tm1.1Ksec> PMID:20730911
- Commd9: Commd9<Gt(AQ0362)Wtsi>/Commd9<Gt(AQ0362)Wtsi> PMID:26553930
- Crebbp: Crebbp<tm1Sis>/Crebbp<tm1Sis> PMID:10906457
- Csk: Csk<tm1Sia>/Csk<tm1Sia> PMID:8513497; Csk<tm2Sia>/Csk<tm2Sia> PMID:8513497
- Cul5: Cul5<tm1.1(KOMP)Vlcg>/Cul5<tm1.1(KOMP)Vlcg>
- Cux2: Cux2<Gt(OST440231)Lex>/Cux2<Gt(OST440231)Lex> PMID:18223201
- Cxadr: Cxadr<em1(IMPC)Mbp>/Cxadr<em1(IMPC)Mbp>
- Cyp26a1: Cyp26a1<tm1.1Hmd>/Cyp26a1<tm1.1Hmd> PMID:11157777
- Dchs1: Dchs1<tm1.2Irv>/Dchs1<tm1.2Irv> PMID:21303848
- Dctn1 (dynactin 1): Dctn1<tm1Cai>/Dctn1<tm1Cai> PMID:18094236
- Ddx6: Ddx6<em1(IMPC)Mbp>/Ddx6<+>
- Deaf1: Deaf1<tm1Sho>/Deaf1<tm1Sho> PMID:14966286
- Dennd1a: Dennd1a<em1(IMPC)Mbp>/Dennd1a<em1(IMPC)Mbp>; Dennd1a<em1(IMPC)Mbp>/Dennd1a<+>
- Dhx30: Dhx30<Gt(IG)1Zsj>/Dhx30<Gt(IG)1Zsj> PMID:25219788
- Disp1: Disp1<icb>/Disp1<icb> PMID:12372258; Disp1<tm1Pab>/Disp1<tm1Pab> PMID:12372301; Disp1<tm1Ptch>/Disp1<tm1Ptch> PMID:12421714
- Dlc1: Dlc1<Gt(XE082)Byg>/Dlc1<Gt(XE082)Byg> PMID:20199662
- Dll1: Dll1<m594592Hubr>/Dll1<m594592Hubr> PMID:21559415
- Dnmt1: Dnmt1<tm1Enl>/Dnmt1<tm1Enl> PMID:8898232; Dnmt1<tm2Enl>/Dnmt1<tm2Enl> PMID:8898232
- Dph1: Dph1<tm1Bhr>/Dph1<tm1Bhr> PMID:14744934; Dph1<tm2Bhr>/Dph1<tm2Bhr> PMID:14744934
- Dph3: Dph3<tm1Lepp>/Dph3<tm1Lepp> PMID:16648478
- Dsp: Dsp<em1(IMPC)Mbp>/Dsp<em1(IMPC)Mbp>; Dsp<em1(IMPC)Mbp>/Dsp<+>
- Dync2i2 (dynein 2 intermediate chain 2): Dync2i2<tm1Blnw>/Dync2i2<tm1Blnw> PMID:28379358
- Dync2li1: Dync2li1<tm1Aar>/Dync2li1<tm1Aar> PMID:15371312
- Dzip1: Dzip1<tm1.1Blnw>/Dzip1<tm1.1Blnw> PMID:23955340
- Egr2: Egr2<tm1Pch>/Egr2<tm1Pch> PMID:7903221
- Eng: Eng<em1(IMPC)Mbp>/Eng<em1(IMPC)Mbp>
- Enpp2: Enpp2<tm1.1Vart>/Enpp2<tm1.1Vart> PMID:20079728
- Ep400: Ep400<tm1Fuku>/Ep400<tm1Fuku> PMID:17535249
- Epb41l5: Epb41l5<lulu>/Epb41l5<lulu> PMID:17507402
- Epha2: Epha2<Gt(ROSABetageo)CN3Yiw>/Epha2<Gt(ROSABetageo)CN3Yiw> PMID:11287184
- f: f/f
- Faf2: Faf2<em1(IMPC)Mbp>/Faf2<+>; Faf2<em1(IMPC)Mbp>/Faf2<em1(IMPC)Mbp>
- Fam32a: Fam32a<em1(IMPC)Mbp>/Fam32a<+>
- Fat4: Fat4<tm1.1Hmc>/Fat4<tm1.1Hmc> PMID:18604206; Fat4<tm1.1Hmc>/Fat4<tm1.1Hmc> PMID:21303848
- Fgd5: Fgd5<em1(IMPC)Mbp>/Fgd5<+>; Fgd5<em1(IMPC)Mbp>/Fgd5<em1(IMPC)Mbp>
- Fgf3 (fibroblast growth factor 3): Fgf3<tm1Mrc>/Fgf3<tm1Mrc> PMID:8223243
- Fgfr1: Fgfr1<tm1Led>/Fgfr1<tm1Led> PMID:8001823; Fgfr1<tm1Cxd>/Fgfr1<tm1Cxd> PMID:10191046; Fgfr1<tm1.1Upir>/Fgfr1<tm1.1Upir> PMID:12194867
- Fhod3: Fhod3<em1(IMPC)Mbp>/Fhod3<em1(IMPC)Mbp>; Fhod3<em1(IMPC)Mbp>/Fhod3<+>
- Fkbp8: Fkbp8<tm1Tili>/Fkbp8<tm1Tili> PMID:15105374; Fkbp8<Gt(OST287985)Lex>/Fkbp8<Gt(OST287985)Lex> PMID:18003640; Fkbp8<tm1Kei>/Fkbp8<tm1Kei> PMID:18459960
- flanka: flanka/flanka PMID:21559415
- Flrt3: Flrt3<tm2Kln>/Flrt3<tm2Kln> PMID:19056886
- Fn1: Fn1<tm1Hyn>/Fn1<tm1Hyn> PMID:8306876
- Foxa2: Foxa2<tm1Jrt>/Foxa2<tm1Jrt> PMID:8069909; Foxa2<tm1Dnl>/Foxa2<tm1Dnl> PMID:8069910
- Foxp4 (forkhead box P4): Foxp4<Gt(RRF116)Byg>/Foxp4<Gt(RRF116)Byg> PMID:22542185; Foxp4<Gt(RRF116)Byg>/Foxp4<tm1Eem> PMID:22542185; Foxp4<tm1Eem>/Foxp4<tm1Eem> PMID:22542185
- Fstl1: Fstl1<tm1.1Ning>/Fstl1<tm1.1Ning> PMID:21482757
- Fuz: Fuz<em1(IMPC)Mbp>/Fuz<em1(IMPC)Mbp>
- Gata3: Gata3<tm1Jeng>/Gata3<tm1Jeng> PMID:7550312
- Gata4: Gata4<tm1Eno>/Gata4<tm1Eno> PMID:9136933
- Gldc: Gldc<Gt(EUCG0001d02)Hmgu>/Gldc<Gt(EUCG0001d02)Hmgu> PMID:25736695
- Gli2: Gli2<tm1Alj>/Gli2<tm1Alj> PMID:19549984; Gli2<tm1Blnw>/Gli2<tm1Blnw> PMID:19056373; Gli2<tm1Alj>/Gli2<+> PMID:19549984; 1 more
- Gli3: Gli3<Xt>/Gli3<Xt> PMID:6049666
- Glmn: Glmn<em1(IMPC)Bay>/Glmn<em1(IMPC)Bay>
- Gnb1l: Gnb1l<em1(IMPC)Tcp>/Gnb1l<+>
- Gne: Gne<em1(IMPC)Mbp>/Gne<em1(IMPC)Mbp>
- Got2: Got2<em1(IMPC)Mbp>/Got2<em1(IMPC)Mbp>
- Gpr161: Gpr161<tm1Lex>/Gpr161<tm1Lex> PMID:23332756
- Grhl2: Grhl2<em1(IMPC)Mbp>/Grhl2<em1(IMPC)Mbp>
- Grhl3: Grhl3<ct-2J>/Grhl3<ct-2J>; Grhl3<tm1(cre)Cgh>/Grhl3<tm1(cre)Cgh> PMID:20152175
- Grip1 (glutamate receptor interacting protein 1): Grip1<eb>/Grip1<eb> PMID:10974668
- Gt(ROSA)26Sor: Gt(ROSA)26Sor<tm4(tetO-RNAi:T)Bgh>/Gt(ROSA)26Sor<+> PMID:20350929; Gt(ROSA)26Sor<tm5(tetO-RNAi:T)Bgh>/Gt(ROSA)26Sor<+> PMID:20350929
- Gxylt1: Gxylt1<em1(IMPC)Bay>/Gxylt1<em1(IMPC)Bay>
- H2-Oa: H2-Oa/Brd2<Tg(otx2-lacZ)F5pImat>/H2-Oa/Brd2<Tg(otx2-lacZ)F5pImat> PMID:22885183
- Hand1: Hand1<tm1Eno>/Hand1<tm1Eno> PMID:9500550; Hand1<tm2(Hand1)Abfi>/Hand1<tm2(Hand1)Abfi> PMID:20737509
- Hes1: Hes1<tm1Fgu>/Hes1<tm1Fgu> PMID:11500373
- Hhip: Hhip<tm1Amc>/Hhip<tm1Amc> PMID:15576403
- Hibch: Hibch<em1(IMPC)Tcp>/Hibch<em1(IMPC)Tcp>; Hibch<em1(IMPC)Tcp>/Hibch<+>
- Hipk1: Hipk1<tm1Hko>/Hipk1<tm1Hko> PMID:16537918
- Hipk2: Hipk2<tm1Hko>/Hipk2<tm1Hko> PMID:16537918
- Hira: Hira<tm1Pjs>/Hira<tm1Pjs> PMID:11884616
- Hoxb13: Hoxb13<tm2Mrc>/Hoxb13<tm2Mrc> PMID:12679105; Hoxb13<tm1Mrc>/Hoxb13<tm1Mrc> PMID:12679105; Hoxb13<tm3Mrc>/Hoxb13<tm3Mrc> PMID:12679105; 1 more
- Hus1 (HUS1 checkpoint clamp component): Hus1<tm1.1Rsw>/Hus1<tm1.1Rsw> PMID:15919177; Hus1<tm1Led>/Hus1<tm1Led> PMID:15919177
- Ift122: Ift122<sopb>/Ift122<sopb> PMID:21209331; Mbd4/Ift122<tm1Abc>/Mbd4/Ift122<tm1Abc> PMID:19000668
- Ift140: Ift140<cauli>/Ift140<cauli> PMID:24009529
- Ift172 (intraflagellar transport 172): Ift172<tm1.2Rama>/Ift172<tm1.2Rama> PMID:19521792
- Ift25: Ift25<tm1a(EUCOMM)Wtsi>/Ift25<tm1a(EUCOMM)Wtsi> PMID:22595669; Ift25<tm1b(EUCOMM)Wtsi>/Ift25<tm1b(EUCOMM)Wtsi> PMID:22595669
- Ift43: Ift43<tm1b(EUCOMM)Hmgu>/Ift43<tm1b(EUCOMM)Hmgu>
- Ift46: Ift46<tm1Cnu>/Ift46<tm1Cnu> PMID:25722189
- Ift54: Traf3ip1<Gt(RRJ005)Byg>/Traf3ip1<Gt(RRJ005)Byg> PMID:21945076
- Ift56: Ift56<hop>/Ift56<hop> PMID:25340710
- Ift57: Ift57<tm1Dwni>/Ift57<tm1Dwni> PMID:17027958; Ift57<tm2Dwni>/Ift57<tm2Dwni> PMID:17027958
- Ift88: Ift88<tm1Rpw>/Ift88<tm1.1Bky> PMID:17166921
- Inpp5e: Inpp5e<m1Tc>/Inpp5e<m1Tc> PMID:22384391
- Itgb1: Itgb1<tm2Son>/Itgb1<tm2Son> PMID:9553049
- Jag1: Jag1<Slalom>/Jag1<Slalom> PMID:11181574
- Jak3: Jak3<em1(IMPC)Mbp>/Jak3<+>
- Jarid2: Jarid2<jumonji>/Jarid2<jumonji> PMID:10446263
- Jun: Jun<tm6.1(Jund)Wag>/Jun<tm6.1(Jund)Wag> PMID:20300111; Jun<em1(IMPC)Mbp>/Jun<em1(IMPC)Mbp>
- Junb: Junb<tm1b(EUCOMM)Hmgu>/Junb<tm1b(EUCOMM)Hmgu>
- Kat2a: Kat2a<tm1Roth>/Kat2a<tm1Roth> PMID:11017084
- Kif7: Kif7<dda>/Kif7<dda> PMID:23650387
- knyn: knyn/knyn PMID:23469164
- Krit1: Krit1<tm1.1(KOMP)Vlcg>/Krit1<tm1.1(KOMP)Vlcg>
- Lbx1: Lbx1<tm1Thbr>/Lbx1<tm1Thbr> PMID:12358782
- Lhx1: Lhx1<tm3.1Bhr>/Lhx1<tm3.1Bhr> PMID:10862151
- Lipt2: Lipt2<em1(IMPC)Bay>/Lipt2<em1(IMPC)Bay>
- Lmo2: Lmo2<tm1Thr>/Lmo2<tm1Thr> PMID:8033210
- Lmo4: Lmo4<tm1Thr>/Lmo4<tm2Thr> PMID:14966285
- Lmx1a: Lmx1a<dr>/Lmx1a<dr> PMID:14251482
- Mab21l2: Mab21l2<em1(IMPC)Mbp>/Mab21l2<+>
- Mafb (MAF bZIP transcription factor B): Mafb<kr>/Mafb<kr> PMID:14207033
- Map3k4: Map3k4<tm1Glj>/Map3k4<tm1Glj> PMID:16199873; Map3k4<tm1Glj>/Map3k4<+> PMID:16199873; Map3k4<byg>/Map3k4<tm1Flv> PMID:19753101
- Marcksl1: Marcksl1<tm1Stl>/Marcksl1<tm1Stl> PMID:8700893; Marcksl1<tm1Stl>/Marcksl1<+> PMID:8700893
- Mbd4: Mbd4/Ift122<tm1Abc>/Mbd4/Ift122<tm1Abc> PMID:19000668
- Mdh2: Mdh2<em1(IMPC)Bay>/Mdh2<em1(IMPC)Bay>
- Med12: Med12<tm1Hsch>/Y PMID:20630950
- Med24: Med24<tm1Rgr>/Med24<tm1Rgr> PMID:12093747
- Mesp1: Mesp1<tm3Ysa>/Mesp1<tm3Ysa> PMID:9739106
- Mgat1: Mgat1<tm1Jxm>/Mgat1<tm1Jxm> PMID:8187759
- Mib1: Mib1<tm1Kong>/Mib1<tm1Kong> PMID:16000382
- Mks1: Mks1<krc>/Mks1<krc> PMID:19776033; Mks1<hlb614>/Mks1<hlb614> PMID:21045211
- Mllt10: Mllt10<em1(IMPC)Mbp>/Mllt10<em1(IMPC)Mbp>
- Mthfd1l: Mthfd1l<tm1b(EUCOMM)Wtsi>/Mthfd1l<tm1b(EUCOMM)Wtsi> PMID:23267094
- Mycn: Mycn<tm1Knd>/Mycn<tm1Knd> PMID:8404543
- Nckap1: Nckap1<Gt(XE068)Byg>/Nckap1<Gt(XE068)Byg> PMID:16831833; Nckap1<Gt(XE133)Byg>/Nckap1<Gt(XE133)Byg> PMID:16831833
- Ncstn: Ncstn<tm1Pcw>/Ncstn<tm1Pcw> PMID:12716934
- Ndrg3: Ndrg3<em1(IMPC)Mbp>/Ndrg3<+>
- Ndufb5: Ndufb5<em1(IMPC)Bay>/Ndufb5<em1(IMPC)Bay>
- Nmnat2: Nmnat2<em1(IMPC)Mbp>/Nmnat2<+>
- Nog: Nog<tm1Amc>/Nog<tm1Amc> PMID:9585504; Nog<tm1Amc>/Nog<tm1Amc> PMID:16712836; Nog<tm1Amc>/Nog<tm1Amc> PMID:17260385; 2 more
- Nr6a1: Nr6a1<tm1b(EUCOMM)Wtsi>/Nr6a1<tm1b(EUCOMM)Wtsi>
- Nup133: Nup133<mermaid>/Nup133<mermaid> PMID:18539113
- Opa1: Opa1<em1(IMPC)Bay>/Opa1<em1(IMPC)Bay>
- Otx2: Otx2<tm1Sla>/Otx2<tm1Sla> PMID:8565836; Otx2<tm1Pas>/Otx2<tm1Pas> PMID:7588062
- Pak4: Pak4<tm1Amin>/Pak4<tm1Amin> PMID:14517283
- Pax3: Pax3<Sp-2H>/Pax3<Sp-2H> PMID:10699180; Pax3<Sp>/Pax3<Sp> PMID:473084; Pax3<Sp-d>/Pax3<Sp-d> PMID:2763211; 6 more
- Pcnp: Pcnp<em1(IMPC)Mbp>/Pcnp<em1(IMPC)Mbp>; Pcnp<em1(IMPC)Mbp>/Pcnp<+>
- Pdgfra: Pdgfra<tm2Sor>/Pdgfra<tm2Sor> PMID:9226440; Pdgfra<tm1Sor>/Pdgfra<tm1Sor> PMID:9226440
- Pdhb: Pdhb<em1(IMPC)Bay>/Pdhb<em1(IMPC)Bay>
- Pgap1: Pgap1<oto>/Pgap1<oto> PMID:4019727
- Pgap2: Pgap2<clpex>/Pgap2<tm1a(EUCOMM)Wtsi> PMID:31232685
- Phactr4: Phactr4<humdy>/Phactr4<humdy> PMID:17609112
- Pibf1 (progesterone immunomodulatory binding factor 1): Pibf1<tm1.1(KOMP)Vlcg>/Pibf1<tm1.1(KOMP)Vlcg>
- Pigq: Pigq<tm2b(EUCOMM)Wtsi>/Pigq<tm2b(EUCOMM)Wtsi>
- Pkdcc: Pkdcc<em1(IMPC)Mbp>/Pkdcc<em1(IMPC)Mbp>
- Pkn2: Pkn2<tm1a(KOMP)Wtsi>/Pkn2<tm1a(KOMP)Wtsi> PMID:26774483
- Plk4: Plk4<tm1Jwd>/Plk4<tm1Jwd> PMID:11301255
- Plod3: Plod3<tm1Rmyl>/Plod3<tm1Rmyl> PMID:16467571; Plod3<tm2Rmyl>/Plod3<tm2Rmyl> PMID:16467571
- Plpp3 (phospholipid phosphatase 3): Plpp3<tm1Stw>/Plpp3<tm1Stw> PMID:12925589
- Plxnb2: Plxnb2<m597804Hubr>/Plxnb2<m597804Hubr> PMID:21559415
- Pofut1: Pofut1<tm1.1Ysa>/Pofut1<tm1.1Ysa> PMID:18547789
- Pole2: Pole2<em1(IMPC)Mbp>/Pole2<+>
- Prrc2c: Prrc2c<em1(IMPC)J>/Prrc2c<em1(IMPC)J>
- Psmg1: Psmg1<tm1b(KOMP)Wtsi>/Psmg1<+>
- Ptf1a: Ptf1a<tm2Macd>/Ptf1a<tm2Macd> PMID:18198335
- Ptpn11: Ptpn11<tm1Paw>/Ptpn11<tm1Paw> PMID:9171349
- Ptpn9: Ptpn9<tm1Dny>/Ptpn9<tm1Dny> PMID:16330817
- Qki: Qki<tm1Imeg>/Qki<tm1Imeg> PMID:14706070
- Rab23 (RAB23, member RAS oncogene family): Rab23<opb>/Rab23<opb> PMID:9250866
- Rad17: Rad17<tm1Maas>/Rad17<tm1Maas> PMID:15297881
- Rad51d: Rad51d<tm1Jcs>/Rad51d<tm1Jcs> PMID:10705376
- Rad54l2: Rad54l2<Gt(A016E03)Oaj>/Rad54l2<Gt(A016E03)Oaj> PMID:17374848
- Raf1 (Raf1 proto-oncogene, serine/threonine kinase): Raf1<tm1Zim>/Raf1<tm1Zim> PMID:9767153
- Recb13: Recb13/?
- Rgl1: Rgl1<em1(IMPC)Mbp>/Rgl1<em1(IMPC)Mbp>
- Rnf111: Rnf111<Gt(Betageo)1Vep>/Rnf111<Gt(Betageo)1Vep> PMID:11298452
- Robo2: Robo2<em1(IMPC)Mbp>/Robo2<em1(IMPC)Mbp>
- Rpgrip1l: Rpgrip1l<tm1Urt>/Rpgrip1l<tm1Urt> PMID:17553904
- Rpl38: Rpl38<Ts>/Rpl38<+>
- Rrn3: Rrn3<tm1.2Igt>/Rrn3<tm1.2Igt> PMID:15989966
- Rtel1: Rtel1<tm1Pml>/Rtel1<tm1Pml> PMID:15210109; Rtel1<tm1.1Hdin>/Rtel1<tm1.1Hdin> PMID:18064678
- Rttn: Rttn<Gt(pGT1.8geo)7Pgr>/Rttn<Gt(pGT1.8geo)7Pgr> PMID:11900971
- Sass6: Sass6<em1(IMPC)Bay>/Sass6<em1(IMPC)Bay>
- Sec24b: Sec24b<m11Bei>/Sec24b<m11Bei> PMID:23968836
- Sestd1: Sestd1<tm1.1Bnrc>/Sestd1<tm1.1Bnrc> PMID:23696638
- Sfmbt2: Sfmbt2<em1(IMPC)Mbp>/Sfmbt2<em1(IMPC)Mbp>; Sfmbt2<em1(IMPC)Mbp>/Sfmbt2<+>
- Sfr1: Sfr1<em1(IMPC)Mbp>/Sfr1<em1(IMPC)Mbp>
- Shh: Shh<tm1Chg>/Shh<tm1Chg> PMID:8837770; Shh<tm1Chg>/Shh<tm1Chg> PMID:15105374
- Sinhcaf: Sinhcaf<tm1.2Hmd>/Sinhcaf<tm1.2Hmd> PMID:30070635
- Six3: Six3<tm1Gco>/Six3<tm1Gco> PMID:12569128
- Skax14: Skax14/Skax14
- Ski: Ski<tm1Cco>/Ski<+> PMID:9284043
- Slc30a9: Slc30a9<em1(IMPC)Bay>/Slc30a9<em1(IMPC)Bay>
- Smad1: Smad1<tm1Rjle>/Smad1<+> PMID:15899870
- Sox4 (SRY (sex determining region Y)-box 4): Sox4<em1(IMPC)Mbp>/Sox4<em1(IMPC)Mbp>
- Spint2: Spint2<Gt(KST272)Byg>/Spint2<Gt(KST272)Byg> PMID:22952456
- Sptan1: Sptan1<em1(IMPC)Mbp>/Sptan1<em1(IMPC)Mbp>
- Stil: Stil<tm1Mku>/Stil<tm1Mku> PMID:10385121
- Stip1: Stip1<tm1.2Mamp>/Stip1<tm1.2Mamp> PMID:23729591
- Sufu: Sufu<tm1Rto>/Sufu<tm1Rto> PMID:16459298; Sufu<tm1.1Blnw>/Sufu<tm1.1Blnw> PMID:20463034
- T: T/T PMID:10617567; T<Wis>/T<+> PMID:8293872; T<c>/T<+> PMID:2658196; 4 more
- Taf12: Taf12<em1(IMPC)Mbp>/Taf12<+>
- Tbc1d32: Tbc1d32<bromi>/Tbc1d32<bromi> PMID:20159594
- Tbx20: Tbx20<em1(IMPC)Mbp>/Tbx20<em1(IMPC)Mbp>
- Tbx6: Tbx6<dd1>/Tbx6<dd1> PMID:15755804; Tbx6<rv>/Tbx6<rv> PMID:4073528; Tbx6<tm1Pa>/Tbx6<tm1Pa> PMID:21331042
- Tgds (TDP-glucose 4,6-dehydratase): Tgds<em1(IMPC)Mbp>/Tgds<em1(IMPC)Mbp>
- Tgfbr1: Tgfbr1<tm1Karl>/Tgfbr1<tm1Karl> PMID:11285230
- Tmem107: Tmem107<schlei>/Tmem107<schlei> PMID:22698544; Tmem107<tm1Lex>/Tmem107<tm1Lex> PMID:22698544
- Tmem132a: Tmem132a<tm1a(KOMP)Wtsi>/Tmem132a<tm1a(KOMP)Wtsi> PMID:39385148
- Tmem67 (transmembrane protein 67): Tmem67<tm1Dgen>/Tmem67<tm1Dgen> PMID:23283079
- Tmem70: Tmem70<em2(IMPC)Bay>/Tmem70<em2(IMPC)Bay>
- Trp53bp2 (transformation related protein 53 binding protein 2): Trp53bp2<tm1Xlu>/Trp53bp2<tm1Xlu> PMID:27447114
- Ttbk2: Ttbk2<bby>/Ttbk2<bby> PMID:23141541; Ttbk2<tm1Dral>/Ttbk2<tm1a(EUCOMM)Hmgu> PMID:30532139
- Ttc21b: Ttc21b<aln>/Ttc21b<aln> PMID:11818962
- Tulp3: Tulp3<tm1Jng>/Tulp3<tm1Jng> PMID:11406614; Tulp3<hhkr>/Tulp3<hhkr> PMID:19223390
- Txnrd1: Txnrd1<tm1.1Marc>/Txnrd1<tm1.1Marc> PMID:15713651
- Ubc: Ubc<em1(IMPC)Mbp>/Ubc<em1(IMPC)Mbp>; Ubc<em1(IMPC)Mbp>/Ubc<+>
- Ube2f (ubiquitin-conjugating enzyme E2F (putative)): Ube2f<em1(IMPC)Mbp>/Ube2f<em1(IMPC)Mbp>
- Ubtf: Ubtf<em1(IMPC)Mbp>/Ubtf<+>
- Uggt1: Uggt1<em1(IMPC)Mbp>/Uggt1<em1(IMPC)Mbp>
- Uqcc3: Uqcc3<em1(IMPC)Bay>/Uqcc3<em1(IMPC)Bay>
- Vangl2: Vangl2<Lp>/Vangl2<Lp> PMID:14039372; Vangl2<M1Yzcm>/Vangl2<+> PMID:23359061; Vangl2<tm2.2Mdea>/Vangl2<tm2.2Mdea> PMID:23986237
- Vcan: Vcan<em2(IMPC)Mbp>/Vcan<em2(IMPC)Mbp>
- Vit: Vit<tm1Koth>/Vit<tm1Koth> PMID:25331329
- Vrtn: Vrtn<em#Lhhg>/Vrtn<em#Lhhg> PMID:29904281
- Wnt3a: Wnt3a<vt>/Wnt3a<vt>
- Wt (waltzer-type): Wt/Wt PMID:5814491
- Zdhhc15: Zdhhc15<Gt(AH0619)Wtsi>/Y
- Zfp568: Zfp568<chato>/Zfp568<chato> PMID:18701545
- Zic2 (zinc finger protein of the cerebellum 2): Zic2<tm1Jaru>/Zic2<tm1Jaru> PMID:10677508
- Zic3: Zic3<tm1Bca>/Y PMID:23184148; Zic3<tm1Bca>/Zic3<tm1Bca> PMID:23184148
- Zmym2: Zmym2<em1(IMPC)Bay>/Zmym2<em1(IMPC)Bay>

Identifier: MP:0002151
Parent terms: is a abnormal embryonic tissue morphology; is a abnormal nervous system development
Child terms with annotated genes: abnormal roof plate morphology (9); abnormal floor plate morphology (41); wavy neural tube (34); abnormal neuromere morphology (19); kinked neural tube (55); abnormal neural tube closure (388); abnormal embryonic neuroepithelium morphology (105); craniorachischisis (18); caudal rachischisis (1); abnormal neural tube ventricular layer morphology (4); abnormal neural tube mantle layer morphology (1); abnormal neural tube marginal layer morphology (1); abnormal neural crest morphology (33); neural tube degeneration (4); abnormal lamina terminalis morphology (4); abnormal neuropore morphology (79)
